# PMC3470785-NIHMS377161-supplement-3.pdf-502-ERBB4 ERBB4

Organism: Homo sapiens
Source: Enrichr library Rummagene kinases
Set type: gene sets mined from supplementary tables of open-access papers
Resource: https://rummagene.com/

Genes (53):
INHBE, GRB10, MAGEE2, FOSB, PSG9, DNAJC11, TOMM70, CEACAM6, RPS3A, CTTNBP2NL, CAMKMT, MAP3K6, MLF2, PSG4, CCL4, LILRB2, BRI3, CLEC12B, DNAJB7, CCL4L1, CCDC3, LILRA6, GLA, CEACAM7, LILRA3,
ZFPM1, PSG3, PSG8, EMSY, LAMA2, PSG6, CEACAM5, NUMB, SYNE2, CCL4L2, CEACAM1, PEX10, LPXN, LEFTY2, LILRB5, CFAP298, LAGE3, CD59, SUN2, AKR1D1, LILRA1, PSG1, PSG7, ALPL, LILRB1,
CDX4, LILRA2, LILRA4

Study: PMC3470785
